Organism: Xenopus laevis
Source: Alliance of Genome Resources disease annotations
Evidence codes: IEA electronic annotation

Associated genes (2):
- col2a1.L (collagen, type II, alpha 1 L homeolog): implicated via orthology, IEA based on COL2A1 (Hsa)
- col2a1.S (collagen, type II, alpha 1 S homeolog): implicated via orthology, IEA based on COL2A1 (Hsa)

Disease: Torrance type platyspondylic dysplasia
An osteochondrodysplasia characterized by decreased ossification of the skull base, disc-like platyspondyly, short thin ribs, hypoplastic pelvis with wide sacrosciatic notches and flat acetabular roof, and short tubular long bones with metaphyseal cupping that has material basis in heterozygous mutation in the COL2A1 gene on chromosome 12q13.11.
Identifier: DOID:0111508
Synonyms: lethal short-limbed platyspondylic dwarfism, Torrance type; lethal skeletal dysplasia; Platyspondylic Chondrodysplasia, Torrance-Luton Type; platyspondylic dysplasia, Torrance-Luton type; Platyspondylic Lethal Skeletal Dysplasia, Torrance Type; Platyspondylic Skeletal Dysplasia, Torrance Type
Parent terms: is a thanatophoric dysplasia
